MP:0002766 situs inversus
Mus musculus, Enrichr library MGI Mammalian Phenotype 2017

Set type: genes associated with a phenotype

Genes (25):
Pkd1l1, Tgif1, Cited2, Nme7, Kif3a, Mgat1, Mbd4, Pitx2, Lefty1, Bicc1, Invs, Ift122, Gdf1, Ccdc40, Mks1, Cfc1, Rfx3, Foxj1, Pkd2, Dnah5, Dand5, Atmin, Dll1, Mgrn1, Zic3
